# Thyroid cancer childhood

Organism: Homo sapiens
Source: Enrichr library Rare Diseases AutoRIF ARCHS4 Predictions
Set type: genes associated with a disease
Resource: https://amp.pharm.mssm.edu/geneshot/

Genes (200):
ABCC1, ACIN1, ACTN4, ADIPOR2, AHCY, AKT1, AKT1S1, ANAPC2, ANKRD52, AP3D1, APH1A, ARHGAP11A, ATAD3A, ATXN2L, ATXN7L3, BAG6, BLTP2, CAD, CALR, CAPN1, CARM1, CCAR2, CERS2, CHD4, CHERP,
CLUH, CMTR1, CNOT1, CNOT3, CPSF7, DAZAP1, DCAF15, DDB1, DDX54, DHX37, DHX38, DIAPH1, DIDO1, DLST, DNM2, E2F1, EEF2, EIF3A, EIF3B, EIF3C, EIF4G1, EIF4H, ERF, ESRRA, ETF1,
FAM120A, FBXL19, FLII, FOXM1, FUBP3, GANAB, GATAD2A, GCN1, GLYR1, GTF3C1, HCFC1, HDGF, HDLBP, HIRA, HNRNPAB, HNRNPF, HNRNPL, HNRNPU, HNRNPUL1, HSPA9, HTT, HUWE1, HYOU1, ICMT, ILF3,
INCENP, INPPL1, INTS1, IPO7, IRAK1, ISY1-RAB43, KDM3B, KDM5C, KHSRP, KIFC1, KLF16, KPNB1, LARP1, LASP1, LMNB1, LMNB2, LONP1, LRPPRC, LRRC59, MAPKAP1, MCM3AP, MCM4, MFN2, MGAT4B, MLEC,
MOGS, MYBBP1A, MYH9, NAA50, NACC1, NCAPD2, NCAPG2, NELFB, NFE2L1, NOMO1, NOP14, NOP9, NSUN2, NUP153, NUP188, NUP205, NUP98, OGDH, P4HB, PABPC4, PACSIN2, PBX2, PCNX3, PES1, PHRF1,
PIEZO1, PIP5K1A, PKM, PLCB3, POLD1, POLR2A, POM121, PPP6R1, PRKCSH, PRKDC, PRPF19, PRPF8, PRRC2A, PSMD3, PTBP1, PTPA, RAB35, RAD23B, RANGAP1, RAVER1, RCC2, REXO1, RNF40, SART1, SBF1,
SCAF1, SEC16A, SEC61A1, SENP3, SEPTIN9, SETD1A, SLC1A5, SLC39A7, SLC4A2, SMARCD1, SMARCD2, SMG5, SMPD4, SND1, SNRNP200, SP1, SPAG5, SRCAP, SRRT, SSRP1, STRN4, SUPT6H, SURF4, SZRD1, TAF15,
TAOK2, TCF20, TFDP1, TKT, TPX2, TRAF7, TRAPPC10, TRIM28, TRIP12, TRRAP, U2AF2, UBP1, UBR4, UBTF, UPF1, USP19, USP5, VARS1, VCP, WDR1, WDR5, XAB2, YBX1, ZDHHC5, ZFP91
